Organism: Rattus norvegicus
Source: Alliance of Genome Resources disease annotations
Evidence codes: IEA electronic annotation

Associated genes (2):
- Kng2l1 (kininogen 2-like 1): implicated via orthology, IEA based on KNG1 (Hsa)
- Kng1 (kininogen 1): implicated via orthology, IEA based on KNG1 (Hsa)

Disease: high molecular weight kininogen deficiency
A blood coagulation disease characterized by deficiency of high molecular weight kininogen but not of low molecular weight kininogen resulting in abnormal surface-mediated activation of fibrinolysis that has material basis in homozygous or compound heterozygous mutation in the KNG1 gene on chromosome 3q27.3. Both high and low molecular weight kininogen are encoded by the KNG1 gene.
Identifier: DOID:0111676
Synonyms: congenital high-molecular-weight kininogen deficiency; Fitzgerald trait; Flaujeac Factor Deficiency; HMWK Deficiency; total kininogen deficiency
Parent terms: is a autosomal recessive disease; is a Inherited Blood Coagulation Disease
